microRNA set: Ap2b1
Species: Mus musculus
Database: miEAA, miRTarBase mature

microRNAs (3):
mmu-miR-223-3p, mmu-miR-425-5p, mmu-miR-324-3p
